Organism: Gallus gallus
Source: Gene Ontology annotations
Aspect: biological process
Evidence codes: IEA electronic annotation

Genes annotated directly: involved in, IEA (16):
- A0A8V0ZNK1
- BRAF (B-Raf proto-oncogene, serine/threonine kinase)
- CLMP (CXADR like membrane protein)
- GRM3 (glutamate metabotropic receptor 3)
- IGF1 (insulin like growth factor 1)
- IQSEC1 (IQ motif and Sec7 domain 1)
- NEFH (neurofilament heavy polypeptide)
- NEFL (neurofilament, light polypeptide)
- PLCB1 (phospholipase C beta 1)
- PPP3R1 (protein phosphatase 3 regulatory subunit B, alpha)
- RASGRF2 (Ras protein specific guanine nucleotide releasing factor 2)
- SLC1A1 (solute carrier family 1 member 1)
- SNX14 (sorting nexin 14)
- SORCS3 (sortilin related VPS10 domain containing receptor 3)
- SYNPO (synaptopodin)
- TRIO (trio Rho guanine nucleotide exchange factor)

Further genes annotated to more specific terms (2):
FBXO2 CYFIP1

GO term: postsynaptic modulation of chemical synaptic transmission
Any process, acting in the postsynapse that results in modulation of chemical synaptic transmission.
Identifier: GO:0099170
Parent terms: is a modulation of chemical synaptic transmission
Child terms with annotated genes: regulation of protein catabolic process at postsynapse, modulating synaptic transmission (1); regulation of translation at postsynapse, modulating synaptic transmission (1)
